PMC9538974-JCB 202111137 TableS3.xlsx-AD16 EX527 Down Genes GO BP-Unnamed 36
Homo sapiens, Enrichr library Rummagene signatures

Study: PMC9538974
Set type: gene sets mined from supplementary tables of open-access papers
Resource: https://rummagene.com/

Labelled down (18):
ADAMTS9, ALPL, ANXA2, ANXA2P2, APOB, CAPNS1, COL5A1, CTSL, CTSV, ELANE, HGF, HMGCR, PEMT, RAMP2, SCP2, SNAI1, SPARC, TMSB4X
